GO term: positive regulation of T cell proliferation
Species: Sus scrofa
Database: Gene Ontology annotations
Description: Any process that activates or increases the rate or extent of T cell proliferation.
Identifier: GO:0042102
Synonyms: positive regulation of T lymphocyte proliferation; positive regulation of T-lymphocyte proliferation; up regulation of T cell proliferation; up-regulation of T cell proliferation; upregulation of T cell proliferation
Parent terms: is a regulation of T cell proliferation; is a positive regulation of lymphocyte proliferation; is a positive regulation of T cell activation
Regulates: positively regulates T cell proliferation
Child terms with annotated genes: positive regulation of immature T cell proliferation (5); positive regulation of activated T cell proliferation (15); positive regulation of alpha-beta T cell proliferation (8)
Aspect: biological process
Evidence codes: IBA biological aspect of ancestor; IEA electronic annotation; ISS sequence or structural similarity

Genes annotated directly (10):
- IL15 (interleukin 15): involved in, IBA
- IL23A (interleukin 23 subunit alpha): involved in, IBA; IEA
- TFRC (transferrin receptor): involved in, IEA; ISS
- TNFRSF13C (TNF receptor superfamily member 13C): involved in, IBA
- CD28 (CD28 molecule): involved in, IBA; IEA
- CD40LG (CD40 ligand): involved in, ISS
- AIF1 (allograft inflammatory factor 1): involved in, ISS
- ZP3 (zona pellucida glycoprotein 3): involved in, IEA; ISS
- LEP (leptin): involved in, ISS; IEA
- ANXA1 (annexin A1): involved in, IEA; ISS

Genes annotated directly: involved in, IEA (18):
CCDC88B, CD1D, CD276, CD3E, CD6, HAVCR2, IL12B, IL21, IL6, IL6ST, JAK2, NCK1, PTPRC, SLA-DMB, TRAF6, TYK2, VCAM1, ZP4

Further genes annotated to more specific terms (23):
SHH CD81 XCL1 PTPN22 IL1A LOC110255300 AGER IGFBP2 STAT5B LOC110258578 IL18 CCR2 ICOSLG IL1B TNFSF9 SLAMF1 TMIGD2 IGF2 CD24 RASAL3 IL2RA HHLA2 STAT5A
